absent outer ear
Mus musculus (genes given as human orthologs), Harmonizome dataset MPO Gene-Phenotype Associations

absence of the auricles or external acoustic meatus (Mammalian Phenotype Ontology, MP_0005579)

Link: http://www.informatics.jax.org/searches/Phat.cgi?id=MP:0005579
Set type: phenotype
Association: gene-phenotype associations from phenotyping studies of knockout mice
Measurement: association by various assays depending on phenotype

Genes (10):
- CHUK (component of inhibitor of nuclear factor kappa B kinase complex)
- EDN1 (endothelin 1)
- EYA1 (EYA transcriptional coactivator and phosphatase 1)
- FOXI3 (forkhead box I3)
- FREM2 (FRAS1 related extracellular matrix 2)
- HOXA2 (homeobox A2)
- IRF6 (interferon regulatory factor 6)
- PAX8 (paired box 8)
- TBX1 (T-box transcription factor 1)
- TFAP2A (transcription factor AP-2 alpha)
